Organism: Danio rerio
Source: Alliance of Genome Resources disease annotations
Evidence codes: IEA electronic annotation

Associated genes (1):
- maptb (microtubule-associated protein tau b): implicated via orthology, IEA based on Mapt (Rno)

Disease: acromegaly
A disease of metabolism that has material basis in excessive growth hormone production which results in enlargement located in limb.
Identifier: DOID:2449
Synonyms: Inappropriate GH Secretion Syndrome (Acromegaly); Inappropriate Growth Hormone Secretion Syndrome (Acromegaly); somatotropin hypersecretion syndrome (acromegaly); somatotropin hypersecretion syndromes (acromegaly)
Parent terms: is a hyperpituitarism; is a Endocrine Bone Diseases
